Curated Gene Ontology annotations of one organism
Evidence codes: ISS sequence or structural similarity

mitochondrial inner membrane (cellular component, GO:0005743)
- MT-CYB (Cytochrome b): located in, ISS

Organism: Laephotis capensis
